Organism: Homo sapiens
Source: miEAA, HMDD precursor

microRNAs (9):
hsa-mir-21, hsa-mir-146a, hsa-mir-608, hsa-mir-326, hsa-mir-181a-2, hsa-mir-98, hsa-mir-27b, hsa-mir-155, hsa-mir-223

microRNA set: Neuroinflammation
